# male turning defective

Organism: Caenorhabditis elegans
Source: WormBase phenotype annotations

The inability of a male to properly turn during mating behavior. In C. elegans, males typically turn via a sharp ventral arch of the tail, as he approaches either the hermaphrodite head or tail.

Genes whose perturbation gives this phenotype (27):
- flp-20 (FMRF-Like Peptide): (allele) WBPaper00030837
- sax-2 (MOR2-PAG1_N domain-containing protein;Protein furry C-terminal domain-containing protein): (allele) WBPaper00027335
- cod-5: (allele) WBPaper00053313
- flp-10 (FMRF-Like Peptide): (allele) WBPaper00030837
- egl-4 (cGMP-dependent protein kinase;cGMP-dependent protein kinase egl-4): (allele) WBPaper00061691
- mec-4 (Degenerin mec-4): (allele) WBPaper00030837
- basl-1 (Aromatic-L-amino-acid decarboxylase): (allele) WBPaper00001861
- scc-2 (Nipped-B-like protein scc-2): (allele) WBPaper00001861
- ser-1 (G-protein coupled receptors family 1 profile domain-containing protein): (allele) WBPaper00028900
- nphp-1 (Nephrocystin-1-like protein): (RNAi) WBPaper00025119
- bas-1 (Aromatic-L-amino-acid decarboxylase): (allele) WBPaper00001861
- rax-5: (allele) WBPaper00027335
- rax-4: (allele) WBPaper00027335
- cat-2 (Biopterin-dependent aromatic amino acid hydroxylase family profile domain-containing protein;Tyrosine 3-monooxygenase): (allele) WBPaper00001861
- cat-4 (GTP cyclohydrolase 1): (allele) WBPaper00001861
- flp-8 (FMRF-Like Peptide): (allele) WBPaper00030837
- cod-11: (allele) WBPaper00053313
- mec-10 (Degenerin mec-10): (allele) WBPaper00030837
- cat-1 (Major facilitator superfamily (MFS) profile domain-containing protein): (allele) WBPaper00001861
- rax-6: (allele) WBPaper00027335
- lin-39 (Homeobox protein lin-39): (allele) WBPaper00001861
- madd-2 (E3 ubiquitin-protein ligase TRIM9): (allele) WBPaper00027335
- itr-1 (Inositol 1,4,5-trisphosphate receptor itr-1): (RNAi) WBPaper00026608
- eat-4 (Major facilitator superfamily (MFS) profile domain-containing protein;putative vesicular glutamate transporter eat-4): (allele) WBPaper00030837
- rax-3: (allele) WBPaper00027335
- flp-12 (FMRF-Like Peptide): (allele) WBPaper00030837
- nphp-4 (uncharacterized protein): (RNAi) WBPaper00025119

Identifier: WBPhenotype:0000227
Parent terms: is a post hermaphrodite contact variant
